GO term: ion channel regulator activity
Species: Mus musculus
Database: Gene Ontology annotations
Description: Modulates the activity of a channel via direct interaction with it. A channel catalyzes energy-independent facilitated diffusion, mediated by passage of a solute through a transmembrane aqueous pore or channel.
Identifier: GO:0099106
Parent terms: is a channel regulator activity
Child terms with annotated genes: calcium channel regulator activity (58); ion channel inhibitor activity (52); potassium channel regulator activity (72); sodium channel regulator activity (38); chloride channel regulator activity (11)
Aspect: molecular function
Evidence codes: IBA biological aspect of ancestor; IDA direct assay; IEA electronic annotation; ISO sequence orthology

Genes annotated directly (5):
- Fxyd5 (FXYD domain-containing ion transport regulator 5): enables, IDA PMID:16148001; IEA
- Gnb3 (guanine nucleotide binding protein (G protein), beta 3): enables, IDA (has input Trpm1) PMID:26883481
- Oxsr1 (oxidative-stress responsive 1): enables, IEA; ISO
- Stk39 (serine/threonine kinase 39): enables, IEA; ISO
- Unc93a (unc-93 homolog A): enables, IBA

Genes annotated directly: enables, IEA (6):
- Fxyd1 (FXYD domain-containing ion transport regulator 1)
- Fxyd2 (FXYD domain-containing ion transport regulator 2)
- Fxyd3 (FXYD domain-containing ion transport regulator 3)
- Fxyd4 (FXYD domain-containing ion transport regulator 4)
- Fxyd6 (FXYD domain-containing ion transport regulator 6)
- Fxyd7 (FXYD domain-containing ion transport regulator 7)

Further genes annotated to more specific terms (171):
Mcub, Fhl1, Pias3, Gpld1, Tmem168, Stac2, Kcnb2, Nrxn2, Abcc9, Cacng7, Kcnab3, Kcnab2, Wnk4, Tnni3, Cacnb4, Gem, Kcnmb2, Rem1, Prkg1, Fgf12, Crisp4, Fgf11, Snta1, Kcnmb3, Micu3,
Pde4b, Micu1, Dpp10, Pacsin3, Lamp1, Grm7, Cabp5, Akt1, Prkcb, Lrrc55, Cabp1, Adrb2, Stoml3, Calm3, Kcnmb1, Phpt1, Rack1, Agt, Gpd1l, Tspan13, Fgf13, Nos1, Micu2, Sgk1, Grm3,
Kcng2, Kcne4, Pde4d, Amigo1, Rrad, Kcns3, Kcng4, Wwp2, Tmprss3, Prss30, Kcne3, Ywhae, Kcna5, Camk2d, Fkbp1a, Lamp2, Slc30a1, Ank2, Kcnb1, Stom, Pcsk9, Vti1b, Cftr, Stx7, Nrxn3,
Kcnip4, Kcnab1, Fgf14, Kcng3, Kcnv2, Kcnip1, Atp2a3, Nedd4, Grm2, Scn1b, Dlg1, Kcnk2, Cav3, Lrrc38, Arpp19, Ddi2, Kcns1, Scn3b, Hpcal4, Cacng8, Sgk2, Gnb2, Kcnip3, Stoml1, Commd1,
Chrna7, Ptpn3, Flna, Gstm7, Sgk3, Stim1, Prkacb, Kcns2, Rangrf, Slc5a3, Bsnd, Kcnv1, Gnao1, Cacng1, Cav1, Stac, Kcne2, Scn2b, Fkbp1b, Scn4b, Cacng4, Cabp4, Atp2b4, Lrrc52, Glrx,
Calm2, Ano9, Prkcz, Rem2, Cacnb2, Cacng6, Prss8, Stim2, Akap9, Itpr1, Kcnmb4, Kcne5, Clcn2, Cacnb1, Kcne1, Sclt1, Stac3, Vamp8, Kcng1, Lynx1, Prkaca, Kcnip2, Kcnf1, Sumo1, Ank3,
Gng2, Ensa, Wnk3, Rasa3, Wnk2, Nherf1, Cacnb3, Stx8, Wnk1, Calm1, Tmc7, Ywhah, Gnb1, Nedd4l, Atp2a2, Stimate, Cabp2, Nrxn1, Lrrc26, Dpp6, Stx1a
